PMC2203613__F10
Homo sapiens, Harmonizome dataset PFOCR Pathway Figure Associations 2023

Functional interacteome of all parietal cortex proteins (Pathway Figure Optical Character Recognition, )

Study: PMC2203613
Link: https://pfocr.wikipathways.org/figures/PMC2203613__F10.html
Set type: pathway

Genes (18):
- EGF (epidermal growth factor)
- GSTM2 (glutathione S-transferase mu 2)
- APP (amyloid beta precursor protein)
- GLUD1 (glutamate dehydrogenase 1)
- MAP2 (microtubule associated protein 2)
- GCG (glucagon)
- MAPK8 (mitogen-activated protein kinase 8)
- FGF2 (fibroblast growth factor 2)
- JUN (Jun proto-oncogene, AP-1 transcription factor subunit)
- FBP1 (fructose-bisphosphatase 1)
- ALDOA (aldolase, fructose-bisphosphate A)
- CKB (creatine kinase B)
- TGFB1 (transforming growth factor beta 1)
- NEFL (neurofilament light chain)
- PTGS2 (prostaglandin-endoperoxide synthase 2)
- PTGER3 (prostaglandin E receptor 3)
- PKN2 (protein kinase N2)
- FSCN1 (fascin actin-bundling protein 1)
